Organism: Homo sapiens
Source: Gene Ontology annotations
Aspect: biological process
Evidence codes: ISS sequence or structural similarity

Genes annotated directly (1):
- ABCB1 (ATP binding cassette subfamily B member 1): involved in, ISS (part of xenobiotic transport across blood-brain barrier; has input huperzine A)

Further genes annotated to more specific terms (3):
- ABCA4 (ATP binding cassette subfamily A member 4)
- RBP4 (retinol binding protein 4)
- STRA6 (signaling receptor and transporter of retinol STRA6)

GO term: terpenoid transport
The directed movement of terpenoids into, out of or within a cell, or between cells, by means of some agent such as a transporter or pore. Terpenoids are a class of compounds characterized by an isoprenoid chemical structure and include derivatives with various functional groups.
Identifier: GO:0046865
Parent terms: is a isoprenoid transport
Child terms with annotated genes: retinol transport (3)
